Set: MP_IMPAIRED_BEHAVIORAL_RESPONSE_TO_ADDICTIVE_SUBSTANCE
Species: Mus musculus
Database: MSigDB 2026.2.Mm, Mammalian Phenotype Ontology
Description: decreased sensitivity to an addictive substance capable of inducing the appearance of behavioral response, such as induced hyperactivity or stereotypic behavior, or increased dosage threshold for the appearance of the behavioral response
Exact source: MP:0009750

Members (46):
- Adora2a (adenosine A2a receptor)
- Adra1b (adrenergic receptor, alpha 1b)
- Adra1d (adrenergic receptor, alpha 1d)
- Apba1 (amyloid beta precursor protein binding family A member 1)
- Aqp4 (aquaporin 4)
- Cacna1b (calcium channel, voltage-dependent, N type, alpha 1B subunit)
- Cckbr (cholecystokinin B receptor)
- Cd81 (CD81 antigen)
- Chrm5 (cholinergic receptor, muscarinic 5)
- Chrna4 (cholinergic receptor, nicotinic, alpha polypeptide 4)
- Cnr1 (cannabinoid receptor 1)
- Cyfip2 (cytoplasmic FMR1 interacting protein 2)
- Dlg4 (discs large MAGUK scaffold protein 4)
- Drd1 (dopamine receptor D1)
- Drd2 (dopamine receptor D2)
- Drd3 (dopamine receptor D3)
- Drd4 (dopamine receptor D4)
- Gm41261 (predicted gene, 41261)
- Gnaz (guanine nucleotide binding protein, alpha z subunit)
- Gprasp1 (G protein-coupled receptor associated sorting protein 1)
- Gprin3 (GPRIN family member 3)
- Grm5 (glutamate receptor, metabotropic 5)
- Hipk2 (homeodomain interacting protein kinase 2)
- Htr6 (5-hydroxytryptamine (serotonin) receptor 6)
- Lrrk2 (leucine-rich repeat kinase 2)
- Npy1r (neuropeptide Y receptor Y1)
- Oprk1 (opioid receptor, kappa 1)
- Oprl1 (opioid receptor-like 1)
- Oprm1 (opioid receptor, mu 1)
- Pdlim5 (PDZ and LIM domain 5)
- Plat (plasminogen activator, tissue)
- Ppp1r1b (protein phosphatase 1, regulatory inhibitor subunit 1B)
- Prkcg (protein kinase C, gamma)
- Psmc5 (protease (prosome, macropain) 26S subunit, ATPase 5)
- Rgs4 (regulator of G-protein signaling 4)
- Rps6ka5 (ribosomal protein S6 kinase A5)
- Serpina6 (serine (or cysteine) peptidase inhibitor, clade A, member 6)
- Slc18a2 (solute carrier family 18 (vesicular monoamine), member 2)
- Slc29a1 (solute carrier family 29 (nucleoside transporters), member 1)
- Slc6a2 (solute carrier family 6 (neurotransmitter transporter, noradrenalin), member 2)
- Tacr1 (tachykinin receptor 1)
- Tamalin (trafficking regulator and scaffold protein tamalin)
- Taok2 (TAO kinase 2)
- Taok3 (TAO kinase 3)
- Trpv1 (transient receptor potential cation channel, subfamily V, member 1)
- Wfs1 (wolframin ER transmembrane glycoprotein)
